Gene set: Vasculitis of the skin
Species: Homo sapiens
Database: Enrichr library DisGeNET
Set type: genes associated with a disease
Resource: https://www.disgenet.org

Genes (13):
C3, SELE, CXCL13, PGM3, TREX1, RBM45, CXCL8, TNFSF12-TNFSF13, HLA-DRB1, TNFSF12, IL10, ICAM1, NOS3
